Organism: Homo sapiens
Source: Rat Genome Database disease ontology annotations
Evidence codes: EXP inferred from experiment; IAGP association of genotype and phenotype; ISO sequence orthology; ISS sequence or structural similarity

Genes annotated directly (102):
- MRE11 (MRE11 double strand break repair nuclease): IAGP from ClinVar PMID:23080121
- KCNQ2 (potassium voltage-gated channel subfamily Q member 2): IAGP from ClinVar PMID:23934111
- L1CAM (L1 cell adhesion molecule): IAGP from ClinVar PMID:25741868
- SEL1L (SEL1L adaptor subunit of SYVN1 ubiquitin ligase): ISO from OMIA PMID:22719266
- SATB2 (SATB homeobox 2): IAGP from ClinVar PMID:25741868
- NPC1 (NPC intracellular cholesterol transporter 1): IAGP from ClinVar PMID:10521290
- PMM2 (phosphomannomutase 2): IAGP from ClinVar PMID:10386614
- CTSA (cathepsin A): IAGP from ClinVar PMID:25741868
- ATP1A3 (ATPase Na+/K+ transporting subunit alpha 3): IAGP from ClinVar PMID:20301294; IAGP from ClinVar PMID:22924536; IAGP from ClinVar PMID:24468074; 1 more
- RPL27A (ribosomal protein L27a): EXP from CTD PMID:21674502
- NOP56 (NOP56 ribonucleoprotein): IAGP from ClinVar PMID:25741868
- MTTP (microsomal triglyceride transfer protein): IAGP from ClinVar PMID:25741868
- NUS1 (NUS1 dehydrodolichyl diphosphate synthase subunit): IAGP from ClinVar; IAGP from ClinVar PMID:25741868
- HIBCH (3-hydroxyisobutyryl-CoA hydrolase): IAGP from ClinVar; IAGP from ClinVar PMID:17160907
- PNPLA6 (patatin like domain 6, lysophospholipase): IAGP from ClinVar PMID:25741868
- ZBTB18 (zinc finger and BTB domain containing 18): IAGP from ClinVar PMID:27598823
- MT-CO3 (mitochondrially encoded cytochrome c oxidase III): IAGP from ClinVar PMID:25741868
- PDE1B (phosphodiesterase 1B): IAGP from ClinVar PMID:25741868
- LRCH2 (leucine rich repeats and calponin homology domain containing 2): IAGP from ClinVar PMID:35351988
- KCNC3 (potassium voltage-gated channel subfamily C member 3): IAGP from ClinVar PMID:16501573; IAGP from ClinVar PMID:28492532
- KCNV2 (potassium voltage-gated channel modifier subfamily V member 2): IAGP from ClinVar PMID:17896311
- GRID2 (glutamate ionotropic receptor delta type subunit 2): IAGP from ClinVar PMID:25741868
- RPGRIP1L (RPGRIP1 like): IAGP PMID:17558409
- TBC1D24 (TBC1 domain family member 24): IAGP from ClinVar PMID:24033266
- PITRM1 (pitrilysin metallopeptidase 1): IAGP from ClinVar PMID:25741868
- DYSF (dysferlin): IAGP from ClinVar PMID:19084402
- ATG4D (autophagy related 4D cysteine peptidase): ISO from OMIA PMID:25875846
- L2HGDH (L-2-hydroxyglutarate dehydrogenase): IAGP PMID:24573090
- DYNC1H1 (dynein cytoplasmic 1 heavy chain 1): IAGP from ClinVar PMID:25741868
- COQ8A (coenzyme Q8A): IAGP from ClinVar; IAGP from ClinVar PMID:25741868
- ITPR1 (inositol 1,4,5-trisphosphate receptor type 1): IAGP from ClinVar; IAGP from ClinVar PMID:12824425; IAGP from ClinVar PMID:25741868; 1 more
- PUS7 (pseudouridine synthase 7): IAGP from ClinVar PMID:25741868
- KCNN2 (potassium calcium-activated channel subfamily N member 2): IAGP from ClinVar PMID:25741868
- LETM1 (leucine zipper and EF-hand containing transmembrane protein 1): IAGP from ClinVar PMID:25741868
- CERS1 (ceramide synthase 1): treatment, ISO PMID:21625621
- ATM (ATM serine/threonine kinase): IAGP from ClinVar PMID:11889466; IAGP from ClinVar PMID:12810666; IAGP from ClinVar PMID:23807571
- MAPK8IP3 (mitogen-activated protein kinase 8 interacting protein 3): IAGP from ClinVar PMID:25741868
- ATP1B2 (ATPase Na+/K+ transporting subunit beta 2): ISO from OMIA PMID:28620085
- RTN4IP1 (reticulon 4 interacting protein 1): IAGP from ClinVar PMID:28492532
- HACE1 (HECT domain and ankyrin repeat containing E3 ubiquitin protein ligase 1): IAGP from ClinVar PMID:25741868
- ADCY5 (adenylate cyclase 5): IAGP from ClinVar PMID:11310626
- MTCL1 (microtubule crosslinking factor 1): IAGP from ClinVar PMID:30548255
- BRAF (B-Raf proto-oncogene, serine/threonine kinase): IAGP from ClinVar PMID:17551924
- NUBPL (NUBP iron-sulfur cluster assembly factor, mitochondrial): IAGP from ClinVar PMID:20818383; IAGP from ClinVar PMID:23553477
- ZNF236 (zinc finger protein 236): IAGP from ClinVar PMID:25741868
- CEP104 (centrosomal protein 104): IAGP from ClinVar PMID:32581362
- POLR3B (RNA polymerase III subunit B): IAGP from ClinVar PMID:22036171; IAGP from ClinVar PMID:22036172; IAGP from ClinVar PMID:25741868
- NAXD (NAD(P)HX dehydratase): IAGP from ClinVar PMID:25741868
- KIF7 (kinesin family member 7): IAGP from ClinVar PMID:25741868
- STUB1 (STIP1 homology and U-box containing protein 1): IAGP from ClinVar PMID:24719489
- KIF1A (kinesin family member 1A): IAGP from ClinVar PMID:25209998; IAGP from ClinVar PMID:25741868
- RFC1 (replication factor C subunit 1): EXP from CTD PMID:30926972; IAGP from ClinVar PMID:25741868
- GRM1 (glutamate metabotropic receptor 1): IAGP from ClinVar PMID:36675067
- SACS (sacsin molecular chaperone): IAGP from ClinVar PMID:18465152
- MT-TH (mitochondrially encoded tRNA histidine): IAGP from ClinVar PMID:31965079
- HARS1 (histidyl-tRNA synthetase 1): IAGP from ClinVar PMID:25741868
- CLCN7 (Cl-/H+ antiporter 7): IAGP from ClinVar PMID:20424301
- SPG7 (SPG7 matrix AAA peptidase subunit, paraplegin): IAGP from ClinVar PMID:25741868
- PEX6 (peroxisomal biogenesis factor 6): IAGP from ClinVar PMID:19877282; IAGP from ClinVar PMID:25741868
- KCNC1 (potassium voltage-gated channel subfamily C member 1): IAGP from ClinVar PMID:25401298
- FRMD5 (FERM domain containing 5): IAGP from ClinVar PMID:25741868
- CIT (citron rho-interacting serine/threonine kinase): IAGP from ClinVar PMID:25741868
- MECP2 (methyl-CpG binding protein 2): IAGP from ClinVar PMID:10767337; IAGP from ClinVar PMID:11007980
- SLC52A3 (solute carrier family 52 member 3): IAGP from ClinVar PMID:25741868
- SNX14 (sorting nexin 14): EXP from CTD PMID:25848753; IAGP from ClinVar
- VPS39 (VPS39 subunit of HOPS complex): IAGP from ClinVar PMID:25741868
- WDR81 (WD repeat domain 81): IAGP from ClinVar PMID:25741868
- PMPCA (peptidase, mitochondrial processing subunit alpha): IAGP from ClinVar; IAGP from ClinVar PMID:26657514
- BRSK2 (BR serine/threonine kinase 2): IAGP from ClinVar PMID:30879638
- KCND3 (potassium voltage-gated channel subfamily D member 3): IAGP from ClinVar PMID:25741868
- PIEZO2 (piezo type mechanosensitive ion channel component 2): IAGP from ClinVar PMID:25741868
- UNC13A (unc-13 homolog A): IAGP from ClinVar PMID:25741868
- RAB3A (RAB3A, member RAS oncogene family): IAGP from ClinVar PMID:25741868
- SCN8A (sodium voltage-gated channel alpha subunit 8): EXP from CTD PMID:16236810; IAGP from ClinVar PMID:25741868
- SURF1 (SURF1 cytochrome c oxidase assembly factor): IAGP from ClinVar; IAGP from ClinVar PMID:10443880
- ATP13A2 (ATPase cation transporting 13A2): IAGP from ClinVar PMID:16964263
- ALX4 (ALX homeobox 4): IAGP from ClinVar PMID:19692347
- SYNE1 (spectrin repeat containing nuclear envelope protein 1): IAGP PMID:17503513; IAGP from ClinVar PMID:25741868
- BRAT1 (BRCA1 associated ATM activator 1): IAGP from ClinVar PMID:22279524
- PLA2G6 (phospholipase A2 group VI): IAGP from ClinVar PMID:16783378; IAGP from ClinVar PMID:32581362
- CACNA1A (calcium voltage-gated channel subunit alpha1 A): IAGP from ClinVar; IAGP from ClinVar PMID:10371528; IAGP from ClinVar PMID:22249839; 2 more
- KIF1C (kinesin family member 1C): IAGP from ClinVar PMID:25741868
- ATP8A2 (ATPase phospholipid transporting 8A2): IAGP from ClinVar PMID:25741868
- OPA1 (OPA1 mitochondrial dynamin like GTPase): IAGP from ClinVar PMID:25741868
- ATAD3A (ATPase family AAA domain containing 3A): IAGP from ClinVar PMID:25741868
- ATCAY (ATCAY kinesin light chain interacting caytaxin): susceptibility, IAGP PMID:14556008
- ADGRV1 (adhesion G protein-coupled receptor V1): IAGP from ClinVar PMID:25741868
- SAMD9L (sterile alpha motif domain containing 9 like): IAGP from ClinVar PMID:25741868
- MYT1L (myelin transcription factor 1 like): IAGP from ClinVar PMID:25741868
- ATP1A2 (ATPase Na+/K+ transporting subunit alpha 2): IAGP from ClinVar PMID:16538223
- MAN2B1 (mannosidase alpha class 2B member 1): IAGP from ClinVar PMID:15035660
- RYR1 (ryanodine receptor 1): IAGP from ClinVar PMID:25741868
- POLG (DNA polymerase gamma, catalytic subunit): IAGP PMID:20803511
- GBA2 (glucosylceramidase beta 2): IAGP from ClinVar PMID:25741868
- SPEN (spen family transcriptional repressor): IAGP from ClinVar PMID:25741868
- RAB24 (RAB24, member RAS oncogene family): ISO from OMIA PMID:11043686
- SART3 (spliceosome associated factor 3, U4/U6 recycling protein): IAGP from ClinVar PMID:37296101
- EYA1 (EYA transcriptional coactivator and phosphatase 1): IAGP from ClinVar PMID:17576681
- DOCK7 (dedicator of cytokinesis 7): IAGP from ClinVar PMID:25741868
- RFX3 (regulatory factor X3): IAGP from ClinVar PMID:25741868
- CACNA1G (calcium voltage-gated channel subunit alpha1 G): IAGP from ClinVar PMID:25741868
- SCN2A (sodium voltage-gated channel alpha subunit 2): IAGP from ClinVar PMID:18414213

Genes annotated directly: IAGP from ClinVar (26):
- CHD8 (chromodomain helicase DNA binding protein 8)
- CNTN4 (contactin 4)
- CTNNB1 (catenin beta 1)
- CUL4B (cullin 4B)
- ELOVL4 (ELOVL fatty acid elongase 4)
- ELOVL5 (ELOVL fatty acid elongase 5)
- FITM2 (fat storage inducing transmembrane protein 2)
- GYG2 (glycogenin 2)
- KDM5B (lysine demethylase 5B)
- KMT2A (lysine methyltransferase 2A)
- KMT2B (lysine methyltransferase 2B)
- KMT5B (lysine methyltransferase 5B)
- KPNA4 (karyopherin subunit alpha 4)
- MBOAT7 (membrane bound acylglycerophosphatidylinositol O-acyltransferase MBOAT7)
- NEXMIF (neurite extension and migration factor)
- PHF8 (PHD finger protein 8)
- PRKCG (protein kinase C gamma)
- PURA (purine rich element binding protein A)
- SEMA6B (semaphorin 6B)
- SHANK3 (SH3 and multiple ankyrin repeat domains 3)
- SLC2A1 (solute carrier family 2 member 1)
- STXBP1 (syntaxin binding protein 1)
- TCF20 (transcription factor 20)
- TDP2 (tyrosyl-DNA phosphodiesterase 2)
- TENM4 (teneurin transmembrane protein 4)
- TUBB4A (tubulin beta 4A class IVa)

Further genes annotated to more specific terms (131):
ADA2 AFG3L2 AGTR1 ANKFY1 ANO10 APOA1 APOB APTX ATG5 ATG7 ATN1 ATP5F1B ATXN1 ATXN10 ATXN2 ATXN3 ATXN7 ATXN8 ATXN8OS BAK1 BAX BEAN1 BECN1 BIK BRF1
C11orf65 CA8 CACNB4 CAMTA1 CAMTA2 CAPRIN1 CCDC88C CDH1 COA7 CWF19L1 DAB1 DNAJC19 DNAJC3 DNMT1 EEF2 EIF2A EP300 ERCC4 EXOSC5 FAT1 FAT2 FGF14 FRMD4A FXN GDAP2
HDAC4 HLCS HMOX1 HSPA5 HSPA8 HYOU1 IFNG IFT140 IL2 IL6 ITM2B KIF26B LOC126859837 LOC126861242 MME MSH6 MSTO1 MT-CYB MT-ND1 NDUFV1 NID1 NPTX1 NQO1 P4HB PALB2
PAX6 PCNA PDIA3 PDYN PIK3R5 PLD3 PNKP PNPT1 POLR3A PPP2R2B PRDM16 PRDX3 PRX PUM1 RNF216 RNU12 RUBCN S100B SAMD9 SCYL1 SEPTIN11 SETX SIL1 SKOR2 SLC18A2
SLC1A3 SLC9A1 SMYD3 SPG21 SPTBN2 SYT14 TBP TCEAL4 TDP1 TGFBR1 TGM6 TH THAP11 THG1L TMEM240 TPP1 TRPC3 TRPV4 TTBK2 TTPA TWNK UBA5 VLDLR VPS13D VPS41
VWA3B WDR19 WDR45 WWOX XRCC1 ZFHX3

Disease: cerebellar ataxia
A hereditary ataxia that is characterized by ataxia originating in the cerebellum.
Identifier: DOID:0050753
Synonyms: adiadochokinesis; cerebellar ataxias; Cerebellar Dysmetria; Cerebellar Hemiataxia; Cerebellar Incoordination; Cerebellar Incoordinations
Parent terms: is a hereditary ataxia; is a Spinocerebellar Ataxias
Child terms with annotated genes: autosomal recessive cerebellar ataxia (78); episodic ataxia type 5 (1); episodic ataxia type 6 (1); hypomyelinating leukodystrophy 8 (2); ITM2B-related cerebral amyloid angiopathy 2 (1); cerebellar ataxia, neuropathy, and vestibular areflexia syndrome (1); mitochondrial myopathy and ataxia (1); cerebellofaciodental syndrome (1); 3-methylglutaconic aciduria type 5 (1); short-rib thoracic dysplasia 9 with or without polydactyly (2); familial hemiplegic migraine 1 (2); Gillespie syndrome (2); Gordon Holmes syndrome (2); autosomal dominant cerebellar ataxia (72); Combined Cerebellar and Peripheral Ataxia with Hearing Loss and Diabetes Mellitus (1); Myelocerebellar Disorder (2); CEREBELLAR ATAXIA, BRAIN ABNORMALITIES, AND CARDIAC CONDUCTION DEFECTS (1); NEURODEGENERATION, CHILDHOOD-ONSET, WITH CEREBELLAR ATAXIA AND COGNITIVE DECLINE (1); CORPUS CALLOSUM, AGENESIS OF, WITH FACIAL ANOMALIES AND CEREBELLAR ATAXIA (1); CAPOS Syndrome (1)
